Transcription factor: ZKSCAN8 (zinc finger with KRAB and SCAN domains 8)
Species: Homo sapiens
Database: ChEA3 tissue library, breast
Content: genes co-expressed with the factor in samples of this tissue

Co-expressed genes (300):
NR2C2, PIKFYVE, OTUD3, RICTOR, LATS1, DCAF16, MCFD2, ZNF621, PHF3, PTAR1, PCNX4, FOXJ3, LRP6, EPG5, ZNF507, NFAT5, WDR19, UBR4, TGOLN2, ZNF318, OTUD4, USP34, WDR35, TAF1, RGPD6,
HP1BP3, OGT, BTAF1, USP24, ASXL2, WDFY3, CEP97, UBR2, NHLRC2, DOCK4, SMG1, MIB1, CLASP2, MKLN1, NUP153, SMCHD1, MYSM1, APAF1, TAOK1, DDX17, PUM2, BLTP1, ZZZ3, ATF7IP, TRIO,
BMS1P1, VPS13A, PKN2, PRKD3, TNKS, ZDHHC17, TEAD1, CCDC93, UBN2, FNDC3A, PHF10, BICRAL, CEP170, MACF1, ARHGAP29, DPY19L3, POLR1HASP, NFYA, MTX3, ALMS1, ICE1, KANSL1, SBF2, RAPH1, SOCS5,
SHPRH, RAPGEF2, CEP192, FBXO11, ICE2, RLIM, PYGO1, RNMT, DCAF17, TMEM161B, AFF4, MPDZ, AKAP11, AFF1, LRIG2, ZSCAN9, QSER1, ZNF514, ZMYM4, CTC-325H20.7, SPAG9, SETD2, SMC5, PHC3, ZNF512,
ANGEL2, ZNF451, BRPF3, BMS1P2, ZNF585A, ZFR, ZNF780B, ASH1L, ATM, REV3L, KLF12, GUF1, SMARCAD1, GPATCH2L, CLOCK, RASAL2, ABI2, PJA2, ARHGEF12, RNF169, CDC27, INO80D, PIK3C2A, CCDC50, FRYL,
ZSCAN26, PAXBP1, CPLANE1, DNAJC10, ZNF322, SRPK1, ZNF697, DMTF1, SF3B1, ATF2, HNRNPH1, RBM33, ZBTB44, KMT2A, EVI5, CREB1, ANKRD17, KLHL15, PPIP5K2, LPP, ZFX, FEM1C, FSD1L, DENND5B, PIK3C3,
EPB41L2, TIGD1, MARF1, STRN, RBPJ, SLC5A3, MAP4K5, NOTCH2, ZFYVE16, BRWD3, TMEM106B, PGM3, ARK2N, HACE1, ELK4, ZC3H11A, ZNF528, CEP57, XRN1, BMP2K, KLHL24, ATP11B, CRYBG3, PBRM1, CHM,
JMJD1C, GORAB, TRAPPC8, RBMS2, GCNT2, DOCK9, MED23, ZNF260, RP11-1023L17.1, CILK1, SP1, E2F7, RP11-504P24.3, PHF6, DENND6A, FNIP1, ZNF280D, ARHGAP42, ZNF37A, SOS1, DNHD1, ZNF37BP, RP11-488L18.4, TASOR, TBCEL,
PUS7L, REV1, AAK1, GABPA, PFN1P2, SLF2, YTHDC2, RFX7, SPTBN1, BTN2A1, TUBE1, FAT4, ZSCAN12, LIFR, TSC1, TRAPPC11, N4BP2L2, WASH5P, MAML2, TUT4, TCF12, ALS2, ERBIN, SPEN, MDC1,
TRIM66, PTPRM, SSR1, NAA25, PTPN11, SYNE3, HEATR5B, TTBK2, ZNF391, MBNL2, PM20D2, LTN1, ZNF776, CCDC14, SUPT7L, RANBP2, MCM9, C2CD5, ZNF510, PTCH1, UHMK1, SPRED1, ZNF264, LYST, ATG2B,
APOL4, PNMA2, SLC25A36, TRIP12, BACH1, HERC2P2, GRIN3A, ARHGEF28, NF1, HIVEP1, NCBP3, ZNF655, ZBTB35, PDE10A, WEE1, NR3C2, SENP6, ZSCAN30, NPC1, TMEM263, B4GALNT2, CAPRIN2, AC024560.3, DNMBP, MRTFB,
ZFYVE9, ZBTB37, ZBTB38, OGFRL1, FCHO2, NUP98, HERC4, ZNF644, ZFHX4, USP25, STARD9, DYNC1LI2, WDR48, RBM12B, PTPDC1, LL0XNC01-116E7.1, RIMOC1, RIMKLB, ALPK1, ZMYM1, GPATCH8, CEP120, CUL4B, ZNF33A, NPHP3
